Gene list: CUL2
Species: Homo sapiens
Database: Enrichr library Enrichr Submissions TF-Gene Coocurrence
Set type: genes that most often occur with a transcription factor in gene lists submitted by users
Resource: http://amp.pharm.mssm.edu/Enrichr

Genes (299):
ABCE1, ABI1, ACSL3, ACTB, ACTN1, ACTR2, ACTR3, ADK, AP3M1, APP, ARCN1, ARF4, ARHGAP12, ASNS, ATG5, ATP2A2, ATP5F1C, ATP6V1A, AURKB, BHLHE40, BIRC6, BZW1, CAB39, CACYBP, CALU,
CAND1, CANX, CAPRIN1, CAPZA2, CCDC6, CCND1, CCNY, CCT2, CCT3, CCT4, CCT6A, CDC27, CDC42, CDK1, CDK6, CDKN1A, CELSR1, CHORDC1, CISD1, CISD2, CLIC4, CLTC, COPB1, COPS2, COPS5,
CREBBP, CREM, CSDE1, CSE1L, CSNK1A1, CTDSP2, CTNNB1, CTPS1, CUL1, CUL3, CUL5, CYCS, CYRIB, DARS1, DDR2, DDX1, DDX21, DDX3X, DDX5, DDX6, DEK, DHX15, DHX9, DLD, DLG1,
DNAJA1, DNAJA2, DNAJB4, DNM1L, DNMT1, DNPEP, EEA1, EEF1A1, EGFR, EIF2S1, EIF3A, EIF4A2, EIF4E, EIF4G2, EIF5, ELOC, ENO1, EPRS1, ETF1, EXOC6, EZR, FANCA, FASN, FLNB, FOS,
FRYL, FUBP1, G3BP2, GAPDH, GDI2, GLRX3, GLS, GOT1, GPI, GRB2, GSK3B, GTPBP4, HAT1, HDAC2, HHAT, HIF1A, HMGB1, HNRNPA2B1, HNRNPK, HNRNPM, HNRNPU, HOOK1, HOOK2, HSP90AA1, HSP90AB1,
HSP90B1, HSPA4, HSPA5, HSPA8, HSPA9, HSPD1, HSPE1, HSPH1, IARS1, IDE, IL6ST, IPO5, IPO7, IQGAP1, ITGB1, JAK2, JUN, KIF11, KIF5B, KPNA3, KPNB1, LDHA, LMNA, LRIG1, LRPPRC,
MAP2K1, MAP4, MAPK1, MAPK8, MAPRE1, MATR3, MCM6, MDM2, MRPS12, MRPS7, MSH2, MTDH, MYC, MYH9, MYO1B, NAA15, NAMPT, NAP1L1, NARS1, NBN, NCKAP1, NCOA3, NEDD4, NFKB1, NMD3,
NOTCH2, NPM1, NR3C1, NSF, NUCKS1, NUCLEOLIN, OPA1, OXR1, PABPC1, PAFAH1B1, PARD3, PARK7, PARP1, PCM1, PDPK1, PFKFB3, PGK1, PIK3R1, PITRM1, PKM, PKN1, PLK1, POLR1B, POLR1G, PPA1,
PPM1A, PPP1CB, PPP1R12A, PPP2CA, PPP2R2A, PPP6R3, PRDX1, PRKACB, PRKAR1A, PRNP, PSMA1, PSMA2, PSMA3, PSMA4, PSMA5, PSMA6, PSMA7, PSMC6, PSMD1, PSMD12, PSMD14, PTEN, PTK2, PTPN11, PXDN,
RAB10, RAB1A, RAB2A, RAB6A, RAD23B, RAD50, RAN, RARS1, RASA1, RB1, RBM39, RDX, ROCK2, RPS6KB1, RSL1D1, RTN4, SERBP1, SERPINB8, SET, SF3B1, SKP1, SLC25A3, SLC38A2, SMAD3, SMARCA5,
SMC3, SMC4, SRCAP, SRSF1, STAT1, STAT3, STIP1, SUCLA2, SUZ12, SYNCRIP, TARS1, TBL1XR1, TCP1, TFAM, TFRC, TMED10, TNPO1, TNPO3, TOP1, TOP2A, TRAF3, TRIP12, TUBB, TUBG1, TXNRD1,
UBA2, UBE2D3, UBE2K, UBE3A, UCHL5, UGP2, USO1, USP14, USP15, USP7, VAPA, VCL, VCP, VIM, VMP1, VPS35, WNK1, XPO1, XRCC5, YBX1, YWHAE, YWHAQ, YWHAZ, ZC3H15
